Gene set: duodenal mucosa
Species: Homo sapiens
Database: Harmonizome dataset TISSUES Text-mining Tissue Protein Expression Evidence Scores
Description: The duodenal mucosa (and that of the rest of the intestines) is classified as simple columnar. The cells rest on a basal lamina, which you may be able to make out in this image as a bright line underneath the cells. They sit over the lamina propria, the loose collagenous CT, filled with cells, that constitutes the core of each villus. (BRENDA Tissue and Enzyme Source Ontology, BTO_0000367)
Set type: tissue
Association: protein-tissue associations from automated text-mining of biomedical literature
Measurement: association by text-mining

Genes (178):
GAST TMPRSS15 LCT CCK CD79A MLN SST SLC26A6 SLC11A2 S100G ALPL ALPG ALPP SDF4 FTL FTH1 CYBRD1 TGM2 AMY2A CFTR ODC1 VIP HRH2 SLC26A3 CCL28
ALPI DNAH8 AKR1E2 LAP3 LMBR1L GCG GRP VDR TF HTR3E CD4 XDH IGHV1-2 GKN1 SLC40A1 ATP12A ATP4A TREH HEPH ACO1 MUC2 THEMIS ATP2B1 CTRL GIP
CHGA GHRL TBCC STC1 INS MIR192 TPH1 CCKAR PIGR TFRC UGT1A3 MUC6 HAMP COX17 SLC4A5 FFAR4 MAP1LC3A UGT1A7 UGT1A10 UGT1A5 UGT1A8 UGT1A4 CEMIP KPNA3 SI
MUC5B TRPV6 CTSG EIF5A2 UGT1A9 MIR31 CXCL17 TAS1R2 GMDS CDX2 ITGAE CTSW TMPRSS3 COMMD1 MLNR CALB1 P4HTM UGT1A1 SAR1B FFAR1 TFF1 MIR197 CLDN15 ATP7A PPY
RPS18P12 GGT1 HTR7 PPIC RPS18 SLC4A9 PTGS1 SLC60A2 KPNA1 ADCYAP1 CASR CLDN10 MUC4 PGC APOA4 CLDN3 COMT PTPRK EGR1 MADCAM1 PYY ARSD CLDN2 PRDX5 CAMLG
FOXP3 TAC1 CBLIF SLC5A11 FOXQ1 ARSL HFE NTS NASP TNFRSF13B MUC1 PTH AOX1 SERPINA3 MSLN CA2 GPX5 CCKBR ATOX1 RPL32 GPX4 DBI TMPRSS4 PTK7 GPX1
B3GALNT1 SOD2 AACS CP PCBD1 MGAM CLC GPR119 MPO LYZ ATAD3A RCOR1 CAT TJP3 NLE1 CGN SLC5A4 CDH17 HTR4 SLPI PTGS2 MTTP EHF AKAP12 TLR4
SOX18 INHBA NOTO
